resistance to chemicals: decreased (brefeldin A)
Candida albicans SC5314, Candida Genome Database phenotype annotations

Parent terms: is a resistance to chemicals: decreased

Genes whose perturbation gives this phenotype (11):
- AGE3 (Age3p): null, homozygous diploid, classical genetics PMID:20700541
- ERG3 (C-5 sterol desaturase): null, homozygous diploid, classical genetics PMID:12878497
- ARL1 (Arf family GTPase): null, heterozygous diploid, competitive growth PMID:17604452
- CDR1 (ATP-binding cassette multidrug transporter): null, homozygous diploid, classical genetics PMID:40357392; null, heterozygous diploid, competitive growth PMID:17604452; null, heterozygous diploid, competitive growth PMID:19623926; 1 more
- ARF2 (Arf family GTPase): null, heterozygous diploid, competitive growth PMID:19623926; null, heterozygous diploid, competitive growth PMID:17604452
- CMP1 (calcineurin catalytic subunit A): null, homozygous diploid, classical genetics PMID:12753189
- SEC7 (Arf family guanine nucleotide exchange factor): null, heterozygous diploid, classical genetics PMID:40357392; null, heterozygous diploid, competitive growth PMID:17604452; null, heterozygous diploid, competitive growth PMID:19623926
- ERG24 (delta(14)-sterol reductase): null, homozygous diploid, classical genetics PMID:11897574
- TAC1 (Tac1p): null, homozygous diploid, classical genetics PMID:40357392
- MDR1 (Mdr1p): null, homozygous diploid, classical genetics PMID:11709317; null, homozygous diploid, classical genetics PMID:40357392
- ZCF8 (Zcf8p): overexpression, homozygous diploid, classical genetics PMID:34781731
